SH3BGRL2 (Homo sapiens): relations recorded in MSigDB transcription factor motif sets

SH3BGRL2 has its expression controlled by EN1; GFI1; LHX3; MECOM; MSX1; NFE2; NFE2L2; PAX4; PRRX2; TCF3; TEAD1; TLX2; VSX1.